Organism: Rattus norvegicus
Source: Gene Ontology annotations
Aspect: biological process
Evidence codes: ISO sequence orthology; ISS sequence or structural similarity

Genes annotated directly (5):
- Foxj1 (forkhead box J1): acts upstream of or within, ISO
- Fscn1 (fascin actin-bundling protein 1): involved in, ISS; ISO
- Patj (PATJ, crumbs cell polarity complex component): involved in, ISS; ISO
- Prkci (protein kinase C, iota): acts upstream of or within, ISO
- Scrib (scribble planar cell polarity protein): involved in, ISO

Further genes annotated to more specific terms (18):
Wnt5a Fat1 Rhoa Nherf1 Lama1 Ift20 Spag6l Myo9a Ophn1 Msn Sh3bp1 Camsap3 Tcf15 Foxf1 Syne4 Cdc42 Ptk7 Ttc8

GO term: establishment of apical/basal cell polarity
The specification and formation of the polarity of a cell along its apical/basal axis.
Identifier: GO:0035089
Parent terms: is a establishment or maintenance of apical/basal cell polarity; is a establishment of monopolar cell polarity
Child terms with annotated genes: establishment of epithelial cell apical/basal polarity (18)
